# positive regulation of axon extension (GO:0045773)

Organism: Drosophila melanogaster
Source: FlyEnrichr library GO Biological Process 2018
Set type: genes annotated to a Gene Ontology biological process

Genes (14):
- atl (atlastin)
- chic (chickadee)
- dsh (dishevelled)
- fz (frizzled)
- Hr51 (Hormone receptor 51)
- pk (prickle)
- Rac1 (Rac1)
- Seipin (seipin)
- shot (short stop)
- spas (spastin)
- spict (spichthyin)
- stan (starry night)
- Vang (Van Gogh)
- Wnt5 (Wnt oncogene analog 5)
